Organism: Caenorhabditis elegans
Source: Gene Ontology annotations
Aspect: biological process
Evidence codes: IBA biological aspect of ancestor; IEA electronic annotation; ISS sequence or structural similarity

Genes annotated directly (5):
- gpi-1 (Glucose-6-phosphate isomerase): involved in, IBA; IEA
- hxk-1 (Phosphotransferase): involved in, IBA
- gspd-1 (Glucose-6-phosphate 1-dehydrogenase): involved in, ISS
- hxk-3 (Phosphotransferase): involved in, IBA
- hxk-2 (Phosphotransferase): involved in, IBA

Further genes annotated to more specific terms (5):
F08F8.7, rpia-1, T25B9.9, tald-1, Y57G11C.3

GO term: glucose 6-phosphate metabolic process
The chemical reactions and pathways involving glucose 6-phosphate, a monophosphorylated derivative of glucose with the phosphate group attached to C-6.
Identifier: GO:0051156
Synonyms: glucose 6-phosphate metabolism
Parent terms: is a organophosphate metabolic process; is a carbohydrate derivative metabolic process
Child terms with annotated genes: pentose-phosphate shunt (6)
